adenine nucleotide transport
Macaca mulatta, Gene Ontology annotations

The directed movement of adenine nucleotides, ATP, ADP, and/or AMP, into, out of or within a cell, or between cells, by means of some agent such as a transporter or pore.

Identifier: GO:0051503
Parent terms: is a purine nucleotide transport
Child terms with annotated genes: ADP transport (12); ATP transport (19); NAD transport (4); 3'-phosphoadenosine 5'-phosphosulfate transport (2); cAMP transport (2); AMP transport (2); cyclic-GMP-AMP transmembrane import across plasma membrane (6); 5'-adenylyl sulfate transmembrane transport (2)
Aspect: biological process
Evidence codes: IEA electronic annotation

Genes annotated directly (2):
- SLC25A23 (solute carrier family 25 member 23): involved in, IEA
- SLC25A24 (solute carrier family 25 member 24): involved in, IEA

Further genes annotated to more specific terms (30):
- LRRC8E (leucine rich repeat containing 8 VRAC subunit E)
- ABCC4 (ATP binding cassette subfamily C member 4)
- LRRC8A (leucine rich repeat containing 8 VRAC subunit A)
- SLC25A41 (solute carrier family 25 member 41)
- SLC25A31 (solute carrier family 25 member 31)
- CALHM1 (calcium homeostasis modulator 1)
- SLC25A42 (solute carrier family 25 member 42)
- CALHM2 (calcium homeostasis modulator family member 2)
- SLC25A25 (solute carrier family 25 member 25)
- SLC25A51 (solute carrier family 25 member 51)
- LOC695041 (mitochondrial adenyl nucleotide antiporter SLC25A24-like)
- ABCC6 (ATP binding cassette subfamily C member 6)
- SLC25A5 (solute carrier family 25 member 5)
- CALHM3 (calcium homeostasis modulator 3)
- SLC25A52 (solute carrier family 25 member 52)
- SLC25A43 (solute carrier family 25 member 43)
- SLC46A2 (solute carrier family 46 member 2)
- PANX1 (pannexin 1)
- SLC25A4 (solute carrier family 25 member 4)
- LOC719811 (ADP/ATP translocase 3)
- ANKH (ANKH inorganic pyrophosphate transport regulator)
- SLC19A1 (solute carrier family 19 member 1)
- SLC25A53 (solute carrier family 25 member 53)
- SLC35B3 (solute carrier family 35 member B3)
- LRRC8C (leucine rich repeat containing 8 VRAC subunit C)
- SLC35B2 (solute carrier family 35 member B2)
- ABCC5 (ATP binding cassette subfamily C member 5)
- SLC17A9 (solute carrier family 17 member 9)
- LRRC8B (leucine rich repeat containing 8 VRAC subunit B)
- SLC25A17 (solute carrier family 25 member 17)
